Organism: Homo sapiens
Source: Enrichr library lncHUB lncRNA Co-Expression
Set type: genes whose expression correlates most with the named gene across public RNA-seq samples
Resource: https://amp.pharm.mssm.edu/lnchub/

Genes (100):
ARL17B, H2BC15, ZNF19, TMUB2, HSD17B8, NAA80, FAM185A, ZNF33A, SPDYE2B, SPDYE21, PIGV, INO80D, ZNF460, HEMK1, C5orf63, CARF, ZNF506, POLG2, DET1, RNPC3, ZNF808, SPDYE3, CATSPERE, ANKMY1, METTL23,
TRIM66, PCBD2, SPDYE16, ARL17A, ZKSCAN3, PIGP, C11orf71, GPR52, TSGA10, SIRT5, SPDYE9, WDR5B, NUDT13, ZNF717, LRRC37A, ZNF763, TMCO6, DNAH14, ZNF493, EBLN2, TAS2R4, CATSPER2, MORN1, LEKR1, ZNF891,
ANKAR, DUSP28, THAP6, ANKRD61, PLEKHA3, FBXL4, ZNF514, MSH5, FAM186B, ZNF619, METTL15, OMA1, ACBD4, ACTR3C, EIF4EBP3, ZBTB37, CCDC7, POU5F2, LRRC37A2, ZC3H6, EFCAB13, KANSL1, C14orf93, DPH6, ZNF852,
SPDYE5, MLH3, ACCS, SPDYE2, CDNF, OCLM, NOTCH2NLA, ABHD14B, ZNF141, ZBTB25, ABHD18, GHDC, SPDYE8, TSEN2, ZNF782, CFAP68, TMPPE, ACP6, C11orf65, SPATA32, GCNT7, RC3H1, SPDYE6, SPDYE1, CSKMT

Set: LINC00910
